Gene set: negative regulation of dephosphorylation
Species: Homo sapiens
Database: Harmonizome dataset GO Biological Process Annotations 2015
Description: Any process the stops, prevents, or reduces the frequency, rate or extent of removal of phosphate groups from a molecule. (Gene Ontology, GO_0035305)
Link: http://amigo.geneontology.org/amigo/term/GO:0035305
Set type: biological process

Genes (71):
- ARFGEF3 (ARFGEF family member 3)
- BAG4 (BAG cochaperone 4)
- CAMSAP3 (calmodulin regulated spectrin associated protein family member 3)
- CCDC8 (coiled-coil domain containing 8 subunit of 3M complex)
- CD2BP2 (CD2 cytoplasmic tail binding protein 2)
- CHP1 (calcineurin like EF-hand protein 1)
- CMYA5 (cardiomyopathy associated 5)
- CNST (consortin, connexin sorting protein)
- CRY2 (cryptochrome circadian regulator 2)
- CSRNP2 (cysteine and serine rich nuclear protein 2)
- CSRNP3 (cysteine and serine rich nuclear protein 3)
- DLG2 (discs large MAGUK scaffold protein 2)
- DLG3 (discs large MAGUK scaffold protein 3)
- ELFN1 (extracellular leucine rich repeat and fibronectin type III domain containing 1)
- ELFN2 (extracellular leucine rich repeat and fibronectin type III domain containing 2)
- ELL (elongation factor for RNA polymerase II)
- FARP1 (FERM, ARH/RhoGEF and pleckstrin domain protein 1)
- FKBP15 (FKBP prolyl isomerase family member 15)
- FKBP1A (FKBP prolyl isomerase 1A)
- FKBP1B (FKBP prolyl isomerase 1B)
- GPATCH2 (G-patch domain containing 2)
- GRXCR1 (glutaredoxin and cysteine rich domain containing 1)
- HPN (hepsin)
- IGBP1 (immunoglobulin binding protein 1)
- INPP5K (inositol polyphosphate-5-phosphatase K)
- IQGAP1 (IQ motif containing GTPase activating protein 1)
- KNL1 (kinetochore scaffold 1)
- LMTK3 (lemur tail kinase 3)
- MARF1 (meiosis regulator and mRNA stability factor 1)
- MASTL (microtubule associated serine/threonine kinase like)
- MPHOSPH10 (M-phase phosphoprotein 10)
- MYO1D (myosin ID)
- NCKAP1L (NCK associated protein 1 like)
- NIFK (nucleolar protein interacting with the FHA domain of MKI67)
- PCDH11X (protocadherin 11 X-linked)
- PCIF1 (phosphorylated CTD interacting factor 1)
- PKMYT1 (protein kinase, membrane associated tyrosine/threonine 1)
- PPP1R15A (protein phosphatase 1 regulatory subunit 15A)
- PPP1R16B (protein phosphatase 1 regulatory subunit 16B)
- PPP1R26 (protein phosphatase 1 regulatory subunit 26)
- PPP1R27 (protein phosphatase 1 regulatory subunit 27)
- PPP1R35 (protein phosphatase 1 regulatory subunit 35)
- PPP1R36 (protein phosphatase 1 regulatory subunit 36)
- PPP1R37 (protein phosphatase 1 regulatory subunit 37)
- PPP4R4 (protein phosphatase 4 regulatory subunit 4)
- PTPA (protein phosphatase 2 phosphatase activator)
- RBM26 (RNA binding motif protein 26)
- RIMBP2 (RIMS binding protein 2)
- RRP1B (ribosomal RNA processing 1B)
- SEMA4D (semaphorin 4D)
- SFI1 (SFI1 centrin binding protein)
- SH2D4A (SH2 domain containing 4A)
- SH3RF2 (SH3 domain containing ring finger 2)
- SLC7A14 (solute carrier family 7 member 14)
- SPOCD1 (SPOC domain containing 1)
- SPRED1 (sprouty related EVH1 domain containing 1)
- SYTL2 (synaptotagmin like 2)
- TGFB2 (transforming growth factor beta 2)
- TIPRL (TOR signaling pathway regulator)
- TMEM132D (transmembrane protein 132D)
- TMEM225 (transmembrane protein 225)
- TNF (tumor necrosis factor)
- TSKS (testis specific serine kinase substrate)
- UBN1 (ubinuclein 1)
- URI1 (URI1 prefoldin like chaperone)
- WDR81 (WD repeat domain 81)
- WNK1 (WNK lysine deficient protein kinase 1)
- YWHAB (tyrosine 3-monooxygenase/tryptophan 5-monooxygenase activation protein beta)
- YWHAE (tyrosine 3-monooxygenase/tryptophan 5-monooxygenase activation protein epsilon)
- ZCCHC9 (zinc finger CCHC-type containing 9)
- ZFYVE1 (zinc finger FYVE-type containing 1)
